Gene list: Mental Processes
Species: Homo sapiens
Database: Enrichr library PhenGenI Association 2021
Set type: genes mapped to variants associated with a trait
Resource: https://www.ncbi.nlm.nih.gov/gap/phegeni

Genes (49):
PTPRO TRIB3 TMEM245 KRTAP7-1 PKNOX1 WDR72 NR2F2-AS1 HNRNPA1P4 CNTN5 HIGD1AP8 IRX6 GAPDHP71 MYRIP PAX3 MIR6870 KRTAP11-1 TTYH2 RPL21P61 RALYL NRSN2 RPS15AP14 SPATA7 RNA5SP347 SPATS2L DRD2
EXTL2P1 CRTC3 MTND4P3 KCTD2 LINC00924 HNRNPA1P58 STAG3L4 CASC9 SHLD1 KCNK10 TRQ-CTG1-3 NSG2 IQSEC3P2 FAT1P1 DNAI2 IRX5 EEF1A1P22 FAM110C LOC401324 SH2B3 DCDC2 NRSN1 CADM2 ATRNL1
